# wide pore channel activity (GO:0022829)

Organism: Danio rerio
Source: FishEnrichr library GO Molecular Function 2018
Set type: genes annotated to a Gene Ontology molecular function

Genes (16):
cx30 cx36 cx40 cx52 cx55 gja1b gja3 gja5a gja5b gja8b gjd2b gje1a panx1a panx1b panx2 panx3
